# ARL14EP

Organism: Homo sapiens
Source: miEAA, miRTarBase mature

microRNAs (15):
hsa-miR-6840-3p, hsa-miR-5186, hsa-miR-4683, hsa-miR-1301-3p, hsa-miR-6888-5p, hsa-miR-620, hsa-miR-5047, hsa-miR-1270, hsa-miR-142-3p, hsa-miR-4534, hsa-miR-8082, hsa-miR-7156-3p, hsa-miR-665, hsa-miR-4768-3p, hsa-miR-132-3p
